# attenuated

Organism: Homo sapiens
Source: Harmonizome dataset GeneRIF Biological Term Annotations
Set type: biological term
Association: gene-biological term associations from literature-supported statements describing functions of genes
Measurement: association by literature curation

Genes (450):
HNF1A, MYCL, HIVEP2, GRIN1, TJP1, CCND1, NOTCH1, MYC, EGR2, DAO, MUTYH, PRKAA1, RUNX3, CHRNB4, ABL1, GIP, ROCK1, ATG5, P2RY12, CLDN3, FN1, IL10, PPM1D, ADAM17, SCD,
EZH2, ADIPOR2, RAP1GAP, CXCL8, IL15, PTEN, F3, HPGD, SPHK1, MYOD1, RELA, KISS1, FABP1, IL1RN, BMI1, SH2B3, SLC4A7, PRLR, JUN, MAP3K1, AGT, COL1A1, ALCAM, BMP4, LAPTM4B,
ESR2, PYGM, CLU, FGF23, MMP9, PI3, ABCA1, FABP4, ABCC3, VDR, MMP2, CHAT, CLDN4, CALCA, EGR1, FBXO4, CDK5RAP3, IL17A, ARRB2, ACLY, LGR5, VEGFA, PHF8, CDKN2A, HDAC1,
TNFSF15, GRM1, AXIN2, HSPB1, CD48, NCF1, GAD1, TRAF2, MAD2L1, ACKR1, AR, STEAP4, MAP3K7, ADAMTS1, MDM2, ADIPOQ, HSPA4, EHMT2, TRPV1, CPM, MIR142, TRPM4, TWIST1, TIRAP, RXRA,
IGFBP1, SFRP1, MTOR, IL23A, LPL, CXCL12, ACTA2, CD244, FLOT2, CAV1, IRF3, CFTR, ETV4, CDK6, FTO, GMEB1, RACK1, HIF1A, TNFRSF1A, MALAT1, IL12B, MEFV, MIRLET7A1, AHR, ADAM10,
TLR2, MIR223, BACE1, PRKG1, PTGES, RORA, BECN1, IL6, SPARC, APOE, HGS, MAPK8, DST, BCL2L1, RARG, MIR1275, TIMP3, GH1, MAPK3, LDLR, SI, BIRC5, TRPM2, EDN1, RIPK1,
HRAS, PDGFRA, FURIN, F2RL1, NPEPPS, FOXO1, GSK3B, TF, ICAM2, MIR146A, STAT5B, ESR1, IL11, TGFB1, PLN, ANP32A, SELE, CRYAB, PPARG, PDP1, C3, MYD88, IFNAR1, C5, ABCG2,
MIR22, KLF5, MTHFR, RHOA, EDNRB, HMOX1, TARDBP, CNR2, PLTP, BIN1, USF1, HLA-DRB1, ABCC1, MIR429, MAP3K5, UTS2R, ARHGEF1, TCP10L, PTGS2, EIF2B4, TLR5, INPP4B, SERPINA6, MAPK9, CAMK2G,
KCNN4, ABCB4, SMN2, AGGF1, RAC1, PPARGC1A, PRKCB, MAPK14, SLC2A3, JAK3, HNRNPK, GRIA1, PKD1, ABCG8, SLC6A4, NAMPT, SREBF1, PPARD, JUNB, AMBP, CD36, CASP8, TSN, ING4, TNF,
FBXW11, HRH4, BSG, H2AX, VCAM1, HMGCR, NFE2L2, PARP1, GADD45A, ADAM15, ZYX, IRAK1, NCOA3, SLC9A1, P2RY1, SCN1A, IFNG, SLC2A9, TERT, FGF19, SOCS1, ADM, DEFB4A, CYP2J2, PROCR,
CDKN1B, RBPJ, ERN1, TLR3, FGFR2, NFKB1, NOS2, MIR122, MIR1-1, CDKN1A, SLC1A2, IL4, CFH, FCER2, CCL2, FOXM1, SATB2, PRKAB1, ITGA2, AIMP1, DAB2IP, CCNB1, CALM1, CYBB, GHSR,
NR2C2, IFNA1, PTPRN, ATM, CCDC134, CRLS1, ELN, BTRC, MMP13, FOS, CAVIN3, EGFR, HNF4A, RELB, UTS2, FOXO3, APC, SIRT1, RAB21, XAF1, STAT3, CD59, LAT, MIR1827, USF2,
ITGAV, TP53, HSD11B2, PLCB3, TFRC, PHLPP1, KDR, NR1D1, CD151, PTK2, NOS3, MAVS, MIR31, P4HA1, ICAM1, GALNS, RLN1, FAS, MIR203A, MGAT5, NFATC1, PXN, ADIPOR1, DGKZ, OCLN,
TBXAS1, ABCG5, CRH, PLAU, RB1, PDHA1, FYN, CRHR1, ADRB2, TNC, IL2, CXCR4, AKT1, RECK, SIN3A, ABCB1, TNFSF14, GABRA2, ILK, JAG1, IDO1, CFLAR, TIMP4, KL, CD14,
BCL2L11, XRCC1, BRAF, KCND2, WNT5B, PTPRT, SFRP2, PICALM, ADORA1, OPTN, FLOT1, MIR206, TERC, CD274, NRG1, IL12A, NF2, SHANK2, TP53BP2, NFKBIA, DDAH1, FOXP3, TLR4, CDK4, SLC30A8,
IL13, MS4A1, TNFRSF13B, TGIF1, CASP3, DACH1, PGRMC1, CYP2C19, CASP9, PROC, MAPK1, EMCN, TIMP1, FGF2, PIN1, PAK1, IRS1, CHRNA4, PAX6, ENPP2, NSD3, HIVEP3, PIK3CA, RND3, GSTA4,
APP, VCL, MMP1, IDUA, IL1B, DNMT3A, KLRK1, CIB1, FOXO4, BCL2, CES1P1, SLC2A4, UCP1, ITGB1, TAPBPL, ELF4, CD4, MIR497, ANO1, FBXW7, SLC19A3, CLDN11, CRAT, BCR, PLEC,
PTGER3, VASH1, CTSK, SHBG, STAT1, PON1, FLT1, GHRL, ARSA, HEXB, EEA1, CTNNB1, ELANE, E2F1, ST14, PLCD1, LRIG1, APOB, NOD2, PLA2G4A, DDRGK1, RPS6KB1, NLRX1, TIMP2, ATF3
